double-strand break repair via single-strand annealing
Candida albicans SC5314, Gene Ontology annotations

Repair of a DSB made between two repeated sequences oriented in the same direction occurs primarily by the single strand annealing pathway. The ends of the break are processed by a 5' to 3' exonuclease, exposing complementary single-strand regions of the direct repeats that can anneal, resulting in a deletion of the unique DNA between the direct repeats.

Identifier: GO:0045002
Parent terms: is a double-strand break repair
Child terms with annotated genes: double-strand break repair via single-strand annealing, removal of nonhomologous ends (2)
Aspect: biological process
Evidence codes: IBA biological aspect of ancestor; IEA electronic annotation; IMP mutant phenotype

Genes annotated directly (4):
- RAD1 (ssDNA endodeoxyribonuclease): acts upstream of or within, IEA
- RAD59 (Rad59p): acts upstream of or within, IMP PMID:20206282 | involved in, IBA
- RAD10 (Rad10p): acts upstream of or within, IEA
- RAD52 (recombinase): involved in, IBA

Further genes annotated to more specific terms (1):
CAALFM_C106120CA
